Organism: Homo sapiens
Source: Probes & Drugs

Targets (4):
- DPP4 (dipeptidyl peptidase 4): biochemical pActivity 4.05
- DPP7 (dipeptidyl peptidase 7): biochemical pActivity 4.54
- DPP9 (dipeptidyl peptidase 9): biochemical pActivity 6.54
- DPP8 (dipeptidyl peptidase 8): biochemical pActivity 6.92; cellular pActivity 6.87

Compound: TC-E 5007
